cardioblast cell fate commitment
Drosophila melanogaster, Gene Ontology annotations

The process in which a cell becomes committed to becoming a cardioblast. A cardioblast is a cardiac precursor cell. It is a cell that has been committed to a cardiac fate, but will undergo more cell division rather than terminally differentiating.

Identifier: GO:0042684
Parent terms: is a cardiac cell fate commitment; part of cardioblast differentiation
Child terms with annotated genes: cardioblast cell fate determination (3); cardioblast cell fate specification (3)
Aspect: biological process
Evidence codes: IMP mutant phenotype

Genes annotated directly (2):
- H15 (H15): involved in, IMP PMID:15733676
- mid (midline): involved in, IMP PMID:15733676

Further genes annotated to more specific terms (6):
fand, fz, fz2, robo2, svp, pnr
